# normal cell growth

Organism: Schizosaccharomyces pombe
Source: PomBase single-locus phenotype annotations

A cellular process phenotype in which the growth of a cell is normal (i.e. indistinguishable from wild type). Cell growth is the process in which a cell irreversibly increases in size over time by accretion and biosynthetic production of matter similar to that already present.

Genes whose perturbation gives this phenotype (1):
- aal1 (ncRNA): aal1delta (deletion, cell growth assay) PMID:39358553

Further genes annotated to more specific terms (36):
- hhp2 (serine/threonine protein kinase (CK1 family) Hhp2)
- rga7 (Rho-type GTPase-activating protein Rga7)
- duf8901 (cobalt/nickel-dependent phosphatase)
- dis3 (3'-5' exoribonuclease subunit Dis3)
- any1 (arrestin-related substrate adaptor Any1)
- aps1 (diadenosine 5',5'''-p1,p6-hexaphosphate hydrolase Aps1)
- red1 (protein Red1)
- myo2 (myosin II heavy chain myo2)
- alp1 (tubulin-specific chaperone cofactor D Alp1)
- srw1 (substrate-specific mitotic G1 APC coactivator Srw1/Ste9)
- rng2 (IQ motif containing GTPase activating protein)
- asp1 (inositol hexakisphosphate kinase/inositol pyrophosphate synthase)
- mal3 (microtubule-binding protein Mal3)
- gde1 (glycerophosphoryl diester phosphodiesterase Gde1)
- cig2 (G1/S-specific B-type cyclin Cig2)
- duf89 (cobalt/nickel-dependent phosphatase)
- rmn1 (MTREC (exosome adaptor) complex RNA-binding subunit Rmn1)
- ssu72 (RNA polymerase II CTD phosphatase Ssu72)
- bgs4 (cell wall and secondary septum 1,6 branched 1,3-beta-glucan synthase catalytic subunit Bgs4)
- cut9 (anaphase-promoting complex TPR lobe subcomplex subunit Cut9/Apc6)
- mek1 (meiosis-specific serine/threonine protein kinase)
- pqr1 (ubiquitin-protein ligase E3)
- hop1 (synaptonemal complex-associated protein hop1)
- tor1 (TORC2 serine/threonine protein kinase Tor1)
- tpp2 (tripeptidyl-peptidase II Tpp2)
- cys12 (cysteine synthase-like protein Cys12)
- tor2 (TORC1 serine/threonine protein kinase Tor2)
- cdc2 (cyclin-dependent protein kinase Cdk1/Cdc2)
- alp4 (gamma tubulin complex GCP2 subunit Alp4)
- cdc15 (F-BAR domain protein Cdc15)
- tif1 (translation initiation factor eIF4A Tif1)
- rad24 (14-3-3 protein Rad24)
- tif471 (translation initiation factor eIF4G)
- mmi1 (YTH family RNA-binding protein Mmi1)
- siw14 (inositol pyrophosphatase Siw14)
- pin1 (peptidyl-prolyl cis-trans isomerase Pin1)

Identifier: FYPO:0002062
Parent terms: is a normal cellular process
Child terms with annotated genes: normal vegetative cell growth (36)
